# regulation of axon regeneration (GO:0048679)

Organism: Caenorhabditis elegans
Source: WormEnrichr library GO Biological Process AutoRIF
Set type: genes linked to the term through PubMed papers that mention both

Genes (24):
cebp-1 unc-33 svh-2 akt-1 daf-2 ina-1 fsn-1 lig-4 daf-16 unc-64 dlk-1 emb-9 unc-75 ddr-2 ced-10 max-2 ogt-1 rpm-1 mec-4 sgk-1 daf-18 ets-4 shc-1 ptrn-1
